Organism: Gallus gallus
Source: Gene Ontology annotations
Aspect: biological process
Evidence codes: IBA biological aspect of ancestor; IEA electronic annotation

Genes annotated directly (6):
- ACLY (ATP citrate lyase): involved in, IEA
- FAHD1 (fumarylacetoacetate hydrolase domain containing 1): involved in, IEA
- FAHD2A (fumarylacetoacetate hydrolase domain containing 2A): involved in, IEA
- MDH1B (malate dehydrogenase 1B): involved in, IBA
- PCK1 (phosphoenolpyruvate carboxykinase 1): involved in, IBA; IEA
- PCK2 (phosphoenolpyruvate carboxykinase 2, mitochondrial): involved in, IBA

GO term: oxaloacetate metabolic process
The chemical reactions and pathways involving oxaloacetate, the anion of oxobutanedioic acid, an important intermediate in metabolism, especially as a component of the TCA cycle.
Identifier: GO:0006107
Synonyms: oxaloacetate metabolism
Parent terms: is a dicarboxylic acid metabolic process
